# NONMMUG035935

Organism: Mus musculus
Source: miEAA, NPInter mature

microRNAs (11):
mmu-miR-7a-5p mmu-miR-7b-5p mmu-miR-758-3p mmu-miR-6370 mmu-miR-7003-5p mmu-miR-24-3p mmu-miR-6413 mmu-miR-1224-5p mmu-miR-665-3p mmu-miR-7220-3p mmu-miR-153-3p
